# progressive supranuclear palsy

Organism: Saccharomyces cerevisiae S288C
Source: Alliance of Genome Resources disease annotations
Evidence codes: IEA electronic annotation

A movement disease that is characterized by serious and progressive problems with control of gait and balance, along with complex eye movement and thinking problems. It involves gradual deterioration and death of specific volumes of the brain.

Associated genes (2):
- OGG1 (8-oxoguanine glycosylase OGG1): marker via orthology, IEA based on OGG1 (Hsa)
- SOD1 (superoxide dismutase SOD1): marker via orthology, IEA based on SOD1 (Hsa)

Identifier: DOID:678
Synonyms: Familial Progressive Supranuclear Palsy; Progressive Supranuclear Ophthalmoplegia; progressive supranuclear palsies; PSP; Richardson's Syndrome; Richardson Syndrome
Parent terms: is a movement disease; is a ophthalmoplegia; is a basal ganglia disease; is a tauopathy
